Organism: Mus musculus
Source: miEAA, GO Annotations indirect mature

microRNAs (8):
mmu-miR-181a-5p, mmu-miR-467f, mmu-miR-466f-3p, mmu-miR-669f-3p, mmu-miR-34a-5p, mmu-miR-30e-5p, mmu-miR-338-5p, mmu-miR-126a-3p

microRNA set: positive regulation of macrophage fusion (GO:0034241)
